Organism: Homo sapiens
Source: CellMarker 2.0
Tissue: Epithelium
Condition: normal

Marker genes (18):
- ACE (angiotensin I converting enzyme): experiment (PMID 33406409)
- APOC3 (apolipoprotein C3): experiment (PMID 33406409)
- AQP8 (aquaporin 8): experiment (PMID 33406409)
- BEST4 (bestrophin 4): experiment (PMID 33406409)
- CA12 (carbonic anhydrase 12): experiment (PMID 33406409)
- CA7 (carbonic anhydrase 7): experiment (PMID 33406409)
- CKB (creatine kinase B): experiment (PMID 33406409)
- CLPS (colipase): experiment (PMID 33406409)
- FABP1 (fatty acid binding protein 1): experiment (PMID 33406409)
- FABP2 (fatty acid binding protein 2): experiment (PMID 33406409)
- FABP6 (fatty acid binding protein 6): experiment (PMID 33406409)
- HMGCS2 (3-hydroxy-3-methylglutaryl-CoA synthase 2): experiment (PMID 33406409)
- IL32 (interleukin 32): experiment (PMID 33406409)
- MDK (midkine): experiment (PMID 33406409)
- NEUROG3 (neurogenin 3): experiment (PMID 33406409)
- OTOP2 (otopetrin 2): experiment (PMID 33406409)
- SLC13A2 (solute carrier family 13 member 2): experiment (PMID 33406409)
- SLC26A2 (solute carrier family 26 member 2): experiment (PMID 33406409)

Cell type: Intestinal cell, Epithelium
Papers: Spatiotemporal analysis of human intestinal development at single-cell resolution. Cell 2021 (PMID 33406409)
